Organism: Caenorhabditis elegans
Source: WormBase phenotype annotations

Genes whose perturbation gives this phenotype (9):
- dsh-1 (DiSHevelled related): (allele) WBPaper00048681
- fmi-1 (Cadherin EGF LAG seven-pass G-type receptor fmi-1): (allele) WBPaper00041941
- lin-17 (Frizzled-4): (allele) WBPaper00041941
- lin-44 (Abnormal cell lineage protein 44): (allele) WBPaper00041941
- mec-12 (Detyrosinated tubulin alpha-3 chain): (allele) WBPaper00066964
- mec-7 (Tubulin beta-1 chain): (allele) WBPaper00066964
- mig-5 (Segment polarity protein dishevelled homolog mig-5): (allele) WBPaper00048681
- prkl-1 (LIM zinc-binding domain-containing protein): (allele) WBPaper00048681
- vang-1 (Vang-like protein): (allele) WBPaper00048681

Phenotype: anterior posterior neurite growth variant
Any variation in the processes that govern the directed extension of neurite projections along the anteroposterior  axis of the animal compared to controls.
Identifier: WBPhenotype:0002393
Parent terms: is a neuronal outgrowth variant
